Set: 19395651-TableS1a
Species: Mus musculus
Database: Enrichr library GeneSigDB
Study: PMID:19395651
Set type: gene signatures transcribed from tables of published papers
Resource: https://pubmed.ncbi.nlm.nih.gov/22110038/

Genes (95):
LHFP Mmp19 Krt7 Esrp1 Elf5 RP23-349B9.1 Mgst1 Nol4l H3f3b Gab2 Prl2c5 Plekhb1 Slpi Mettl24 Ccbe1 Epcam Trim30d Bdkrb2 Ddr2 Mybpc2 Csn3 Wnt10a Pthlh Sh3bgrl Ifi27l2a
Dynap Akap13 Arhgap18 Elovl6 Serpinb5 Ccn1 Tmc4 Tnnc1 Unc13b Ca6 Cdcp1 Irf6 Zbtb20 Dsg2 Adamts1 Prelid3a Sbk1 Alpl Inhba Stard8 Tbc1d5 Lbp Ltbp2 Lrrc8d Cldn7
Dst Arl15 Cdh1 Coxfa4l3 Macc1 Vps13b Kcnk1 AC148089.1 Efna5 Tfap2c Cachd1 Myo1d Adgrl3 Trps1 Adk Dsp AC124170.2 Rtn1 Rbms1 Lcn2 Itgb4 Gsta4 Selenoi Igfbp5 Krt14
Slit2 Ap1m2 Tnc Eps15 Trf Kng1 Col9a1 Clca2 Chi3l1 Kdf1 Setd5 Mpzl2 Usp34 Nrcam Hs2st1 9130004J05Rik B3galnt1 Lad1 Blnk St14
